Organism: Homo sapiens
Source: Human Protein Atlas

Genes (40):
AARD, ACSL3, ARSD, BAMBI, CLDN11, CTDNEP1, EDA, FAF2, FIG4, GIMAP2, GPR87, HBQ1, HILPDA, HMBS, HSD17B11, HSD3B7, IQSEC2, KIAA1328, KRT222, LPCAT1, LPCAT2, LRP3, NCLN, NSDHL, OR6C6,
PLIN2, PLIN3, PLIN4, PLIN5, PNPLA2, RDH10, SCAMP4, SEMA4G, SET, SETSIP, SHISA3, TMT1A, TSC1, UBE3C, VWA8

Gene class: Lipid droplets (subcellular location)
